P2RY1 (Homo sapiens): relations recorded in curated interaction databases

P2RY1 interacts with ADGRE5 (BioGRID) [PMID 33961781]; ADORA1 (BioGRID/HPRD) [PMID 11390975]; ATP11C (IntAct/BioGRID) [PMID 28514442, 33961781]; ATP5F1A (BioGRID) [PMID 33961781]; ATP5F1B (BioGRID) [PMID 33961781]; ATP5F1C (BioGRID) [PMID 33961781]; ATP5PB (BioGRID) [PMID 33961781]; ATP5PD (BioGRID) [PMID 33961781]; ATP5PO (BioGRID) [PMID 33961781]; CERS2 (BioGRID) [PMID 33961781]; CERS6 (BioGRID) [PMID 33961781]; CMIP (IntAct/BioGRID) [PMID 28514442, 33961781]; DERL2 (BioGRID) [PMID 33961781]; DHCR24 (BioGRID) [PMID 33961781]; EI24 (BioGRID) [PMID 33961781]; FZD2 (BioGRID) [PMID 33961781]; GNA11 (BioGRID) [PMID 33961781]; GPM6A (IntAct/BioGRID) [PMID 28514442, 33961781]; GPR180 (BioGRID) [PMID 33961781]; GPR89A (BioGRID) [PMID 28514442]; GPR89B (IntAct/BioGRID) [PMID 28514442]; GPRC5C (BioGRID) [PMID 33961781]; MIB2 (IntAct/BioGRID) [PMID 28514442, 33961781]; MSMO1 (BioGRID) [PMID 33961781]; NHERF1 (BIND/IntAct/BioGRID/HPRD) [PMID 9671706].
P2RY1 interacts with NHERF2 (HPRD) [PMID 9671706]; OSBPL5 (BioGRID) [PMID 33961781]; OSBPL8 (IntAct/BioGRID) [PMID 28514442]; PTDSS2 (BioGRID) [PMID 33961781]; RETREG3 (BioGRID) [PMID 33961781]; SACM1L (BioGRID) [PMID 33961781]; SC5D (BioGRID) [PMID 33961781]; SCAMP2 (BioGRID) [PMID 33961781]; SERINC3 (BioGRID) [PMID 33961781]; SLC12A9 (BioGRID) [PMID 33961781]; SLC19A2 (IntAct/BioGRID) [PMID 28514442, 33961781]; SLC4A2 (BioGRID) [PMID 33961781]; TM9SF3 (BioGRID) [PMID 33961781]; TMEM161A (BioGRID) [PMID 33961781]; TMEM87A (BioGRID) [PMID 33961781]; UNC93B1 (BioGRID) [PMID 33961781]; VKORC1L1 (BioGRID) [PMID 33961781]; VPS26A (BioGRID) [PMID 33961781]; YIF1B (BioGRID) [PMID 33961781]; YIPF3 (BioGRID) [PMID 33961781].